Disease: retinal macular dystrophy 2
Species: Danio rerio
Database: Alliance of Genome Resources disease annotations
Description: A retinal macular dystrophy characterized by slowly progressive ''bull's eye'' maculopathy, mild visual impairment, and central scotomata that has material basis in heterozygous mutation in the PROM1 gene on chromosome 4p15.32.
Identifier: DOID:0070517
Synonyms: MCDR2; retinal macular dystrophy type 2
Parent terms: is a retinal macular dystrophy
Evidence codes: IEA electronic annotation

Associated genes (2):
- prom1a (prominin 1a): implicated via orthology, IEA based on PROM1 (Hsa)
- prom1b (prominin 1 b): implicated via orthology, IEA based on PROM1 (Hsa)
